Organism: Caenorhabditis elegans
Source: WormEnrichr library PPI Hubs BioGRID 2018
Set type: interaction partners of the named gene

Genes (9):
abce-1 F08G2.5 lin-5 mei-1 sta-1 spi-2 mxt-1 srlf-35 gei-4

Gene list: rpl-4
